HIVEP3 (HIVEP zinc finger 3)
Homo sapiens, ChEA3 tissue library, innate immunity

Content: genes co-expressed with the factor in samples of this tissue

Co-expressed genes (299):
RP11-486B10.4, TRIB1, DOT1L, FGFRL1, ERF, MPZ, ZBTB7A, CNOT3, PPAN-P2RY11, TGFB1, MTATP6P1, AL589743.1, LOXHD1, FBRS, ABC13-47488600E17.1, FBXL13, BRD4, DUXAP9, UBALD1, ATXN2L, AL365181.1, OR7E94P, MT-ND1, SH3BP2, SETD1A,
SAMD4B, RAD23A, RTN4RL2, CICP16, JARID2, GATAD2A, RPL28, RP11-206L10.2, SRCAP, ARAP3, SYF2P2, KCTD13, PPRC1, OLIG2, MT-CO2, FAM157A, FOSL1, CCNK, CDKN2A, MBD6, KMT2B, RP11-274B21.2, KMT2D, AC006116.20, GP6,
MTND2P28, USP36, MAP2K7, CFAP58, FIZ1, BRPF1, MBD1, SPDYE6, RP11-299H22.3, SUMO2P17, SPDYE16, RP11-259G18.2, MEF2D, SLC12A6, PTP4A3, POM121, HNRNPA1P68, TIMP1, AGAP6, DOCK5, RP11-1007J8.1, FOXP4, TNFSF14, EGR1, POLR2J3,
CBARP, RP11-792A8.1, CKS1BP3, CHERP, DAZAP1, AC021876.4, UBE2I, MTCO1P28, EP400, AC009065.1, SP2, RP11-384K6.6, SPDYE5, GSK3A, PRAME, REXO1, JSRP1, ADGB, NTSR1, MCTP2, HMGA1, KDM6B, CMTM1, S1PR3, FRG2FP,
CIC, KLF3P1, PER2, SUPT6H, ADGRB1, RP11-96J15.1, AC073135.3, DDA1, SEMA3F, MT-ATP6, TBKBP1, DHX34, SCAF4, MED12, MED15, RPS17, WIZ, ISL2, EGR2, MT-ND2, NBEAL1, ZNF804A, UBE2V1, OTUD4, MT-ND4,
PMS2P3, RPL23A, AC139712.2, NPIPB5, FBRSL1, RDH13, FAM193A, UBALD2, C22orf42, SF3B4, PVRIG2P, HCFC1, SYVN1, ZNF384, LENG8, RP11-59H1.1, GTF2IP12, AC141586.5, HHLA2, RP11-354B3.1, LA16C-431H6.6, FMNL3, SPEN, ADGRG3, PTPN7,
CAPN15, SRRM5, IRF5P1, ERCC1, SERTAD2, ATG4B, TRIM56, LY6G5B, PRR14, ADNP2, FBXO46, TRERF1, OR7E38P, E2F4, DCAF8L2, CDC42EP3, OTUD7B, GATA2, GTF2IP20, MTND6P4, RRN3P2, ALG1L13P, SRP72, GTF2IP13, MT-CYB,
BCL7B, VPS37B, YBX1P8, CASS4, POM121C, CRTC2, AC004980.7, RP11-291L22.9, TCF7L2, RP11-299H22.4, TTLL3, ARHGEF2, RP11-382A18.3, CTB-75G16.1, ATXN7L2, RAC2, RNF44, PTX4, CREBBP, RP11-395L14.13, ZYX, RFX1, CCDC163, RPL27, TMC8,
BANF1P1, RP11-392A14.9, RP1-315G1.1, RPL37A, LIF, BICRA, BAG6, INO80B, STAC2, IRGQ, RP11-259G18.3, SETD1B, GCNT7, ZNF335, SLC7A1, MGRN1, HNRNPH1P1, CTC-471F3.5, ZNF697, FCF1P7, OPA3, KCNH4, GFOD1, KCND1, TMEM158,
RP11-677N16.1, CARD8, PHF12, SRRT, HDAC7, DADB-127H9.10, OR2D3, CCDC88C, ADGRE2, RPL32P3, MT-ND6, DBF4B, ASAP1, ABHD17AP1, NACC1, TPM3P9, MT-ND3, EP300, RP11-872D17.8, AK3P5, SFSWAP, RUNX1, MLLT6, MLXIPL, CTD-2369P2.12,
RPL27A, ANKRD18DP, FP325331.1, PRRC2A, NFIC, FAM229A, PRDM15, PLEKHM1P1, NPLOC4, SZRD1, SLC25A39P1, ATF4, TAF1D, MZF1, RP11-508N22.9, DTX2P1, FOSL1P1, LRIF1, SF3A2, SSC5D, SLC22A20P, FRY, ADAM17, GOSR1, RP11-317B3.2,
ZNF865, MAPK1IP1L, STX1A, MIDN, LL22NC03-80A10.6, RP11-496H15.2, DUSP7, TAF10, PDE12, ATP5MK, BRD2, SRPRA, AGAP5, RPL37, RPRD1B, RFLNB, RP3-342P20.2, CH17-264B6.3, DUSP6, FAM169BP, RP5-1073F15.1, RBPMS2, GARS1, KNOP1P5
